Organism: Homo sapiens
Source: Harmonizome dataset GeneRIF Biological Term Annotations
Set type: biological term
Association: gene-biological term associations from literature-supported statements describing functions of genes
Measurement: association by literature curation

Genes (7):
- CASR (calcium sensing receptor)
- KCNRG (potassium channel regulator)
- CST2 (cystatin SA)
- TMPRSS6 (transmembrane serine protease 6)
- AIRE (autoimmune regulator)
- TSGA10 (testis specific 10)
- GAD2 (glutamate decarboxylase 2)

Gene set: polyendocrine
